Organism: Homo sapiens
Source: Harmonizome dataset PFOCR Pathway Figure Associations 2023
Set type: pathway

Genes (22):
- KIF2C (kinesin family member 2C)
- GPX3 (glutathione peroxidase 3)
- CES2 (carboxylesterase 2)
- IFITM3 (interferon induced transmembrane protein 3)
- SOD2 (superoxide dismutase 2)
- XPNPEP2 (X-prolyl aminopeptidase 2)
- PSMB10 (proteasome 20S subunit beta 10)
- PSMB1 (proteasome 20S subunit beta 1)
- SNCB (synuclein beta)
- IL6 (interleukin 6)
- BST2 (bone marrow stromal cell antigen 2)
- AP1S3 (adaptor related protein complex 1 subunit sigma 3)
- TNFSF12 (TNF superfamily member 12)
- CTLA4 (cytotoxic T-lymphocyte associated protein 4)
- SIK1 (salt inducible kinase 1)
- ABCG2 (ATP binding cassette subfamily G member 2 (JR blood group))
- ANKRD29 (ankyrin repeat domain 29)
- TULP2 (TUB like protein 2)
- ACP5 (acid phosphatase 5, tartrate resistant)
- SAP30 (Sin3A associated protein 30)
- TPT1 (tumor protein, translationally-controlled 1)
- NLGN3 (neuroligin 3)

Set: PMC2953497__F9
Tumor Necrosis FactorA Regulates Distinct Molecular Pathways and Gene Networks in Cultured Skeletal Muscle Cells (Pathway Figure Optical Character Recognition, )
Study: PMC2953497
Link: https://pfocr.wikipathways.org/figures/PMC2953497__F9.html
